Organism: Caenorhabditis elegans
Source: WormEnrichr library GO Molecular Function GeneRIF Predicted zscore
Set type: genes predicted for the term from their co-expression with genes already linked to it

Genes (200):
aat-3, acy-3, aex-3, afd-1, ajm-1, alg-1, apa-2, apl-1, asd-2, atgp-1, attf-4, B0198.3, bam-2, bug-1, C11E4.6, C24A8.6, C29H12.6, C35E7.4, camt-1, cbp-1, cdh-1, cdh-9, ceh-6, cfi-1, chts-1,
clc-8, crb-1, cst-2, ctbp-1, daf-19, daf-3, daf-5, ddr-1, ddr-2, dep-1, dgn-1, dip-2, dlg-1, dlk-1, dmd-6, dsh-1, dyc-1, dys-1, efn-2, egl-19, egl-30, egl-44, egl-8, ephx-1, exc-5,
exc-7, F07C6.4, F10G8.8, F11D5.1, F14B8.5, F25F8.1, F26F12.3, F28C1.3, F33G12.6, F42C5.9, F43B10.1, F47G4.4, F54C8.6, F54E4.3, F57A8.1, fln-2, fmil-1, frm-2, frm-3, frm-7, ftt-2, gfrl-1, gid-2, gogo-1, gpb-1,
hda-4, hif-1, hlb-1, hlh-30, ikb-1, inx-1, inx-10, jac-1, jmjd-3.1, jph-1, K02A6.3, K05F1.6, K09F5.6, K10C3.4, kin-29, klc-2, kpc-1, ldb-1, let-526, lin-14, lin-17, lin-59, lit-1, lrch-1, lron-11,
M02E1.1, madd-2, magi-1, max-1, mig-10, mig-38, mig-39, miz-1, mnk-1, myrf-2, ncam-1, nhl-3, nhr-1, nhr-3, nlg-1, nlr-1, nrx-1, nsy-1, olrn-1, pac-1, par-1, pef-1, pes-4, pitp-1, plc-1,
plx-1, plx-2, pry-1, ptp-1, ptp-3, R03H10.2, R04E5.8, rei-2, rga-9, rgs-6, rig-1, rig-3, rpm-1, rsf-1, scd-1, sem-4, set-19, shn-1, slo-1, sma-9, smp-1, spc-1, spv-1, sup-12, sup-37,
syd-1, syd-2, syd-9, syg-1, syg-2, syx-2, T13H5.1, T14B1.1, T28D6.4, tag-278, tax-6, ten-1, tmem-184, toca-1, toe-4, tol-1, tpa-1, ttx-1, ttyh-1, tub-2, uig-1, unc-103, unc-14, unc-16, unc-2,
unc-33, unc-43, unc-44, unc-51, unc-53, unc-70, unc-73, unc-83, unc-9, vab-15, vab-3, vhp-1, W03G11.4, W06H8.6, Y39G10AR.11, Y43F8C.3, Y54G2A.26, Y64G10A.7, Y97E10AR.1, zag-1, ZC443.3, zfh-2, zfp-1, ZK287.1, zoo-1

Set: receptor tyrosine kinase binding (GO:0030971)
